Organism: Homo sapiens
Source: Enrichr library Virus-Host PPI P-HIPSTer 2020
Set type: human proteins that interact, or are predicted to interact, with a virus or viral protein
Resource: http://phipster.org/

Genes (18):
- ATM (ATM serine/threonine kinase)
- BRCA1 (BRCA1 DNA repair associated)
- CTNNB1 (catenin beta 1)
- ELAVL1 (ELAV like RNA binding protein 1)
- GRB2 (growth factor receptor bound protein 2)
- NPM1 (nucleophosmin 1)
- SRC (SRC proto-oncogene, non-receptor tyrosine kinase)
- STAT1 (signal transducer and activator of transcription 1)
- TAP2 (transporter 2, ATP binding cassette subfamily B member)
- TERF2 (telomeric repeat binding factor 2)
- TK1 (thymidine kinase 1)
- VCP (valosin containing protein)
- YWHAB (tyrosine 3-monooxygenase/tryptophan 5-monooxygenase activation protein beta)
- YWHAE (tyrosine 3-monooxygenase/tryptophan 5-monooxygenase activation protein epsilon)
- YWHAG (tyrosine 3-monooxygenase/tryptophan 5-monooxygenase activation protein gamma)
- YWHAH (tyrosine 3-monooxygenase/tryptophan 5-monooxygenase activation protein eta)
- YWHAQ (tyrosine 3-monooxygenase/tryptophan 5-monooxygenase activation protein theta)
- YWHAZ (tyrosine 3-monooxygenase/tryptophan 5-monooxygenase activation protein zeta)

Set: Human papillomavirus 126 hypothetical protein (gene: HpV126gp3)
